Gene set: RNF139-AS1
Species: Homo sapiens
Database: Enrichr library lncHUB lncRNA Co-Expression
Set type: genes whose expression correlates most with the named gene across public RNA-seq samples
Resource: https://amp.pharm.mssm.edu/lnchub/

Genes (100):
- SREK1 (splicing regulatory glutamic acid and lysine rich protein 1)
- LY6G5B (lymphocyte antigen 6 family member G5B)
- POLG2 (DNA polymerase gamma 2, accessory subunit)
- ZNF623 (zinc finger protein 623)
- ZNF514 (zinc finger protein 514)
- ZNF782 (zinc finger protein 782)
- TATDN1 (TatD DNase domain containing 1)
- L3MBTL1 (L3MBTL histone methyl-lysine binding protein 1)
- CEP95 (centrosomal protein 95)
- NPIPB4 (nuclear pore complex interacting protein family member B4)
- LRRC37A3 (leucine rich repeat containing 37 member A3)
- SPDYE5 (speedy/RINGO cell cycle regulator family member E5)
- UBN2 (ubinuclein 2)
- ZNF814 (zinc finger protein 814)
- DUSP28 (dual specificity phosphatase 28)
- EBLN2 (endogenous Bornavirus like nucleoprotein 2)
- INO80D (INO80 complex subunit D)
- MYSM1 (Myb like, SWIRM and MPN domains 1)
- ZNF354B (zinc finger protein 354B)
- MSH5 (mutS homolog 5)
- ZNF141 (zinc finger protein 141)
- NPIPB8 (nuclear pore complex interacting protein family member B8)
- RC3H1 (ring finger and CCCH-type domains 1)
- ZNF26 (zinc finger protein 26)
- ARL17B (ARF like GTPase 17B)
- TIA1 (TIA1 cytotoxic granule associated RNA binding protein)
- ZNF7 (zinc finger protein 7)
- ZNF207 (zinc finger protein 207)
- ZNF572 (zinc finger protein 572)
- C2orf92 (chromosome 2 open reading frame 92)
- ZNF121 (zinc finger protein 121)
- SPDYE1 (speedy/RINGO cell cycle regulator family member E1)
- LRRC37A (leucine rich repeat containing 37A)
- NPIPB6 (nuclear pore complex interacting protein family member B6)
- TAS2R20 (taste 2 receptor member 20)
- TCERG1 (transcription elongation regulator 1)
- ZRANB2 (zinc finger RANBP2-type containing 2)
- RNPC3 (RNA binding region (RNP1, RRM) containing 3)
- ZNF891 (zinc finger protein 891)
- NPIPB9 (nuclear pore complex interacting protein family member B9)
- RBM25 (RNA binding motif protein 25)
- DDX39B (DExD-box helicase 39B)
- FNBP4 (formin binding protein 4)
- ANKRD36 (ankyrin repeat domain 36)
- TRMT13 (tRNA methyltransferase 13)
- LENG8 (leukocyte receptor cluster member 8)
- ADAT2 (adenosine deaminase tRNA specific 2)
- LUC7L3 (LUC7 like 3 pre-mRNA splicing factor)
- SPDYE2 (speedy/RINGO cell cycle regulator family member E2)
- ANKRD36B (ankyrin repeat domain 36B)
- DMTF1 (cyclin D binding myb like transcription factor 1)
- CEP295 (centrosomal protein 295)
- N4BP2L2 (NEDD4 binding protein 2 like 2)
- CCDC14 (coiled-coil domain containing 14)
- RBM39 (RNA binding motif protein 39)
- NPIPB3 (nuclear pore complex interacting protein family member B3)
- ZNF717 (zinc finger protein 717)
- PHF20L1 (PHD finger protein 20 like 1)
- PNISR (PNN interacting serine and arginine rich protein)
- FAM229A (family with sequence similarity 229 member A)
- CLK2 (CDC like kinase 2)
- NKTR (natural killer cell triggering receptor)
- ARL17A (ARF like GTPase 17A)
- TYW5 (tRNA-yW synthesizing protein 5)
- KHDC4 (KH domain containing 4, pre-mRNA splicing factor)
- CCDC66 (coiled-coil domain containing 66)
- NPIPB5 (nuclear pore complex interacting protein family member B5)
- AGO2 (argonaute RISC catalytic component 2)
- ZFC3H1 (zinc finger C3H1-type containing)
- AGO3 (argonaute RISC catalytic component 3)
- GCNT7 (glucosaminyl (N-acetyl) transferase family member 7)
- ZNF789 (zinc finger protein 789)
- ZNF251 (zinc finger protein 251)
- WDR27 (WD repeat domain 27)
- OGT (O-linked N-acetylglucosamine (GlcNAc) transferase)
- RPAP2 (RNA polymerase II associated protein 2)
- NPIPB2 (nuclear pore complex interacting protein family member B2)
- RSKR (ribosomal protein S6 kinase related)
- OCLM
- TARBP1 (tRNA guanosine 2 -O-methyltransferase TARBP1)
- TAS2R4 (taste 2 receptor member 4)
- RNF139 (ring finger protein 139)
- CLHC1 (clathrin heavy chain linker domain containing 1)
- ZNF345 (zinc finger protein 345)
- ANKAR (ankyrin and armadillo repeat containing)
- ZNF529 (zinc finger protein 529)
- METTL3 (methyltransferase 3, N6-adenosine-methyltransferase complex catalytic subunit)
- ANKRD61 (ankyrin repeat domain 61)
- CATSPER2 (cation channel sperm associated 2)
- TYW2 (tRNA wybutosine-synthesizing protein 2)
- ZNF506 (zinc finger protein 506)
- SRSF11 (serine and arginine rich splicing factor 11)
- SPDYE6 (speedy/RINGO cell cycle regulator family member E6)
- NPIPB13 (nuclear pore complex interacting protein family, member B13)
- RBM12B (RNA binding motif protein 12B)
- TSSK3 (testis specific serine kinase 3)
- ZNF169 (zinc finger protein 169)
- SPDYE16 (speedy/RINGO cell cycle regulator family member E16)
- AGAP6 (ArfGAP with GTPase domain, ankyrin repeat and PH domain 6)
- SPDYE2B (speedy/RINGO cell cycle regulator family member E2B)
